Organism: Rattus norvegicus
Source: miEAA, GO Annotations indirect mature

microRNAs (1):
- rno-miR-181a-5p

microRNA set: lipoxygenase pathway (GO:0019372)
